Gene list: onchocerciasis
Species: Homo sapiens
Database: Harmonizome dataset DISEASES Text-mining Gene-Disease Association Evidence Scores
Description: A filariasis that involves parasitic infection caused by the nematode Onchocerca volvulus, which is transmitted to humans through the bite of a blackfly of the genus Simulium. The worms spread throughout the body and, when they die, cause intense itching and a strong immune system response that can destroy nearby tissue. The symptoms include pruritus, dermatitis, blindness, onchocercomata (subcutaneous nodules), and lymphadenopathy. (Human Disease Ontology, DOID_11678)
Set type: disease
Association: gene-disease associations from automated text-mining of biomedical literature
Measurement: association by text-mining

Genes (99):
SRCIN1, ONECUT3, MFF, CALR, RNASE2, TREH, IL5, SNIP1, APOD, RBP3, EPX, SAG, SELENOI, ZAN, RNASE3, FCGR1BP, GPT, KIFBP, GSTA2, GSTA1, GSTA3, GSTA4, CLPP, PTDSS1, CHD7,
RNF19B, MRO, TLR6, CCL3, ALAD, HPGDS, CCL4, SHPK, RALA, CCL23, TNFSF18, CD4, TPM1, PPT2, PKD2L1, MPI, S100A9, CD79A, LEMD3, ANK2, GALE, FRY, TIRAP, PPP3R1, MED28,
GLS2, CCL27, CCL15, PPP1R14A, IL4, ACP3, EFNA5, SIL1, CCL24, AGA, CCL17, LGALS3BP, SI, SPAG9, CCL4L2, CD48, LST1, MPO, CCL4L1, SIRT5, TGFB1, CCL13, TLR2, LARGE1, GZMA,
PTGDR, DES, CDIPT, TLR4, EPGN, CSF2, HSPD1, CCL7, FCER2, IFNGR1, GPER1, NONO, SERPINB6, HLA-DQA1, PRSS21, P4HB, HLA-DQA2, NBPF10, GUSB, RPE, NEFH, DSG1, TNFRSF18, IL10
